Organism: Homo sapiens
Source: CellMarker 2.0
Tissue: Stomach
Condition: Gastric cancer

Marker genes (4):
- CD86 (CD86 molecule): experiment (PMID 32685004)
- CD52 (CD52 molecule): experiment (PMID 32685004)
- CD83 (CD83 molecule): experiment (PMID 32685004)
- S100A1 (S100 calcium binding protein A1): reported as S100; experiment (PMID 34296378)

Cell type: Dendritic cell, Stomach, Gastric cancer
Cell Ontology: CL:0000451
Papers: Nuclear MYH9-induced CTNNB1 transcription, targeted by staurosporin, promotes gastric cancer cell anoikis resistance and metastasis. Theranostics 2020 (PMID 32685004) | CircTMC5 promotes gastric cancer progression and metastasis by targeting miR-361-3p/RABL6. Gastric cancer : official journal of the International Gastric Cancer Association 2021 (PMID 34296378)
